Organism: Homo sapiens
Source: DSigDB
Evidence: ChEMBL activity

Targets (3):
- NPC1 (NPC intracellular cholesterol transporter 1): Potency 3981.1 nM
- RAB9A (RAB9A, member RAS oncogene family): Potency 2818.4 nM
- SMN1; SMN2: Potency 3162.3 nM

Compound: 2-(2-Pyridyl)benzimidazole
